# RP11-644F5.11

Organism: Homo sapiens
Source: miEAA, NPInter mature

microRNAs (1):
hsa-miR-106a-3p
